Organism: Drosophila melanogaster
Source: Alliance of Genome Resources disease annotations
Evidence codes: IEA electronic annotation

Associated genes (31):
- CG14507 (uncharacterized protein): marker via orthology, IEA based on PLA2G2A (Hsa)
- CG34355 (uncharacterized protein): marker via orthology, IEA based on Thbd (Rno)
- CG7497 (uncharacterized protein): implicated via orthology, IEA based on Tbxa2r (Rno)
- glob1 (globin 1): implicated via orthology, IEA based on HBB (Hsa)
- Ho (Heme oxygenase): implicated via orthology, IEA based on HMOX1 (Hsa)
- Hsp110 (Heat shock protein 110): implicated via orthology, IEA based on Hspa4 (Rno)
- knk (knickkopf): marker via orthology, IEA based on Thbd (Rno)
- lectin-24A (lectin-24A): marker via orthology, IEA based on SFTPD (Hsa)
- Marf (Mitochondrial assembly regulatory factor): marker via orthology, IEA based on Mfn1 (Rno)
- Muc11A (Mucin 11A): marker via orthology, IEA based on MUC1 (Hsa)
- Muc12Ea (Mucin 12Ea): marker via orthology, IEA based on MUC1 (Hsa)
- nec (necrotic): marker via orthology, IEA based on SERPINA3 (Hsa) | implicated via orthology, IEA based on Serpina3n (Rno)
- Prosbeta1 (Proteasome beta1 subunit): marker via orthology, IEA based on PSMB9 (Hsa)
- Sap-r (Saposin-related): implicated via orthology, IEA based on SFTPB (Hsa)
- Sod2 (Superoxide dismutase 2 (Mn)): marker via orthology, IEA based on Sod2 (Rno)
- Spn27A (Serpin 27A): implicated via orthology, IEA based on Serpina3n (Rno) | marker via orthology, IEA based on SERPINA3 (Hsa)
- Spn28B (Serpin 28B): marker via orthology, IEA based on SERPINA3 (Hsa) | implicated via orthology, IEA based on Serpina3n (Rno)
- Spn28Da (Serpin 28Da): marker via orthology, IEA based on SERPINA3 (Hsa) | implicated via orthology, IEA based on Serpina3n (Rno)
- Spn28Db (Serpin 28Db): marker via orthology, IEA based on SERPINA3 (Hsa)
- Spn28Dc (Serpin 28Dc): marker via orthology, IEA based on SERPINA3 (Hsa), SERPINE1 (Hsa) | implicated via orthology, IEA based on Serpina3n (Rno)
- Spn28F (Serpin 28F): implicated via orthology, IEA based on Serpina3n (Rno) | marker via orthology, IEA based on SERPINA3 (Hsa)
- Spn31A (Serpin 31A): marker via orthology, IEA based on SERPINA3 (Hsa) | implicated via orthology, IEA based on Serpina3n (Rno)
- Spn38F (Serpin 38F): implicated via orthology, IEA based on Serpina3n (Rno) | marker via orthology, IEA based on SERPINA3 (Hsa)
- Spn42Dc (Serpin 42Dc): implicated via orthology, IEA based on Serpina3n (Rno)
- Spn42Dd (Serpin 42Dd): implicated via orthology, IEA based on Serpina3n (Rno) | marker via orthology, IEA based on SERPINA3 (Hsa)
- Spn43Aa (Serpin 43Aa): implicated via orthology, IEA based on Serpina3n (Rno) | marker via orthology, IEA based on SERPINA3 (Hsa)
- Spn47C (Serpin 47C): marker via orthology, IEA based on SERPINA3 (Hsa) | implicated via orthology, IEA based on Serpina3n (Rno)
- Spn53F (Serpin 53F): implicated via orthology, IEA based on Serpina3n (Rno) | marker via orthology, IEA based on SERPINA3 (Hsa)
- Spn55B (Serpin 55B): marker via orthology, IEA based on SERPINA3 (Hsa) | implicated via orthology, IEA based on Serpina3n (Rno)
- Spn88Ea (Serpin 88Ea): marker via orthology, IEA based on SERPINA3 (Hsa) | implicated via orthology, IEA based on Serpina3n (Rno)
- Spn88Eb (Serpin 88Eb): implicated via orthology, IEA based on Serpina3n (Rno) | marker via orthology, IEA based on SERPINA3 (Hsa)

Disease: adult respiratory distress syndrome
A respiratory failure that results from diffuse injury to the endothelium of the lung (as in sepsis, chest trauma, massive blood transfusion, aspiration of the gastric contents, or pneumonia) and is characterized by pulmonary edema with an abnormally high amount of protein in the edematous fluid and by difficult rapid breathing and hypoxemia.
Identifier: DOID:11394
Synonyms: Acute Respiratory Distress Syndrome; adult RDS; ARDS; ARDSs, Human; Human ARDS; non-cardiogenic pulmonary edema
Parent terms: is a respiratory failure; is a syndrome
